negative regulation of hydrolase activity (GO:0051346)
Caenorhabditis elegans, WormEnrichr library Coexpression Predicted GO Biological Process 2018

Set type: genes predicted for the term from their co-expression with genes already linked to it

Genes (180):
rpl-29, nra-1, prdx-6, pbs-1, mtm-6, atg-3, popl-4, pas-7, R02D3.8, mrpl-20, M01F1.9, ZC266.1, sid-2, Y59C2A.1, rps-16, chl-1, shpk-1, mtm-9, F35H10.5, ZK973.9, daf-41, tac-1, mrpl-55, ssp-37, abhd-5.2,
ceh-24, ari-1.4, enu-3.5, snr-5, tbc-20, C25G4.2, set-29, ubq-2, dyf-3, ife-1, F53E10.6, romo-1, lsm-4, rib-1, T22H9.1, did-2, coq-3, gtf-2H4, srp-1, puf-3, lmtr-2, ife-5, rps-9, dnj-13, sqv-2,
flp-8, tba-9, nduv-2, swah-1, top-3A, mrps-16, mxl-2, rpl-36, calf-1, nlp-27, tmem-107, taf-6.1, cec-7, W04C9.2, mtl-2, tut-1, inx-22, ddp-1, T22F3.12, nlp-12, eipr-1, kca-1, nape-1, hint-3, manf-1,
rps-27, rpl-38, rps-19, wbp-11, nono-1, ndab-1, cnc-4, sra-14, rpl-11.1, cup-2, R05H5.4, tppp-1, rpl-22, mcp-1, nlp-2, cox-17, arx-5, C01G10.7, F29A7.6, xpa-1, spp-1, egl-36, K07E8.7, cdk-14, C47G2.3,
ubc-14, ndua-7, lsm-6, vps-2, lsm-5, ciao-1, xpb-1, csn-5, rheb-1, Y39B6A.34, Y116A8C.30, csc-1, ubh-1, F40A3.3, rpl-34, znf-593, gcy-19, exp-1, twk-10, Y48E1C.2, eri-3, Y40B10A.9, snn-1, cyn-3, chin-1,
such-1, agt-1, flp-12, Y49F6B.9, rsp-5, rab-19, egg-5, daf-38, cnc-2, M02B7.2, flp-1, polh-1, emr-1, lim-6, hmg-12, npp-16, F37F2.2, ins-17, pvf-1, dxbp-1, cdk-5, pnc-1, Y54G2A.18, cpar-1, rps-28,
tbcc-1, hip-1, flp-9, cyp-31A2, hda-10, JC8.4, psf-2, rnf-113, cal-2, snr-6, egg-4, smg-8, flp-11, cyn-13, zip-11, rab-39, cyn-9, snet-1, com-1, rpl-31, npr-14, rab-35, Y48B6A.13, rnh-1.3, trx-4,
K04C1.5, R12E2.13, lgc-31, thn-1, tli-1
